CNP (Homo sapiens): relations recorded in MSigDB transcription factor motif sets

CNP has its expression controlled by GTF3A; LEF1; MECOM; MYOG; NF1; NRF1; REPIN1; TCF3; TFAP2C.